Organism: Rattus norvegicus
Source: Rat Genome Database disease ontology annotations
Evidence codes: ISO sequence orthology

Genes annotated directly (1):
- Far1 (fatty acyl CoA reductase 1): ISO from OMIM; ISO from ClinVar PMID:25741868

Disease: CATARACTS, SPASTIC PARAPARESIS, AND SPEECH DELAY
This disease is an autosomal dominant disorder characterized by spastic paraparesis and bilateral congenital/juvenile cataracts.
Identifier: DOID:9006244
Synonyms: CSPSD; SPASTIC PARAPARESIS-CATARACTS-SPEECH DELAY SYNDROME
Parent terms: is a cataract; is a Spastic Paraparesis; is a Language Development Disorders
